# Inherited congenital spastic tetraplegia ORPHA:210141

Organism: Homo sapiens
Source: Enrichr library Orphanet Augmented 2021
Set type: genes associated with a disease
Resource: http://www.orphadata.org/

Genes (103):
FMNL2, PTPRD, ROCK2, ARHGEF12, GPM6B, GRM5, PHYHIP, KIAA1549L, FGF1, NCKAP1, FAM13C, LRP4, GRIN2A, OPCML, PREX2, EHBP1, ARHGAP21, AQP4, SEMA5A, CRYAB, DGKI, PREPL, PTPRZ1, CTTNBP2, SYNPR,
DST, SLCO1C1, DYNC1LI2, PLEKHA5, CLCN3, KANK1, ATP1A2, DCLK1, ARHGAP5, CDR1, SPTBN1, TRIM2, MACF1, KCNJ10, DMD, SORBS1, KALRN, LCA5, NRXN3, AASS, EXOC6B, SLC25A27, CSRNP3, ROBO2, ALS2,
DIXDC1, MEGF10, ASTN1, GAD1, STXBP6, PEAK1, DLG2, PLSCR4, TRPM3, NTRK2, SECISBP2L, ANO4, NLGN1, LSAMP, ABI2, MINDY2, FAM171B, FAT3, ANK2, SCN2A, DZIP1, WASF3, RAPGEF4, GPRC5B, KCTD16,
DOCK7, SLC6A1, PGAP1, PLP1, USP46, NFASC, SPHKAP, GRIA3, PMP2, SEMA6D, SORBS2, DYNC1I1, ITSN1, FREM1, HYDIN2, KIF1B, PTPRG, RGS7BP, MAGI2, TMEM132B, PSD3, ADD3, NTM, TTLL7, DLG1,
INPP5F, FRMPD4, TRPC1
